# 4-nonylphenol

Organism: Homo sapiens
Source: DSigDB
Evidence: ChEMBL activity

Targets (1):
- ALDH1A1 (aldehyde dehydrogenase 1 family member A1): Potency 100000.0 nM
